GOBP_NUCLEOLUS_ORGANIZATION
Homo sapiens, MSigDB 2026.2.Hs, GO biological process

nucleolus organization

Exact source: GO:0007000

Members (13):
DDX11, ACTR6, BAZ2A, SIRT1, USP36, BEND3, PHF8, RRP8, SUV39H1, SMARCA5, SIRT2, RPS19, PHF2
